Organism: Homo sapiens
Source: Harmonizome dataset HPO Gene-Disease Associations
Set type: phenotype
Association: gene-phenotype associations by mapping disease genes to disease phenotypes
Measurement: association by data aggregation

Genes (15):
ATXN3, DYSF, FXN, GAN, HSPB1, HSPB3, HSPB8, LIFR, MYOT, ORAI1, PRPS1, SACS, SMN1, STIM1, TCAP

Set: areflexia of lower limbs
Inability to elicit tendon reflexes in the lower limbs. (Human Phenotype Ontology, HP_0002522)
Link: http://compbio.charite.de/hpoweb/showterm?id=HP:0002522
